Organism: Homo sapiens
Source: ChEA3 tissue library, all tissues
Content: genes co-expressed with the factor in samples of this tissue

Co-expressed genes (300):
MPIG6B, AKAP19, GP1BA, TUBB1, RGS18, GP9, CXCR2P1, TREML1, CABP5, PF4V1, BEND2, ACRBP, DDX11L10, GP6, SLFN14, PTGS1, GRAP2, MAP3K7CL, RP11-1180F24.1, ITGA2B, RP11-578F21.9, RUFY1, CAVIN2, AQP10, SELP,
CMTM5, LIMS1, DDX11L9, DDX11L2, PF4, CLEC1B, LY6G6F, XK, DDX11L1, PPBPP2, DAPP1, MAX, PPBP, PTCRA, SCGB1C1, FAXDC2, SCGB1C2, PTP4A2P2, SPX, GP1BB, NCBP2L, RGS10, KIF28P, SMIM5, NAT8B,
WHAMMP2, ALOX12, MFAP3L, TAL1, NFE2, ITGB3, H2AC6, GSTA6P, MMD, TRIM40, TMEM40, RSU1, SH3BGRL2, MARCHF2, NT5C3A, XXBAC-BPG32J3.20, KIF2A, DYTN, MPP1, RAB27B, OST4, SLA2, ENKUR, P2RY12, GLYATL1P1,
E2F6P4, RPL23AP7, PRKAR2B, GGTA1P, ELOVL7, LGALS12, RP11-142C4.5, GATA1, P2RX1, FO538757.2, TRBV7-5, DDX11L16, LYL1, CFAP161, MPL, LIMS3, ZNF185, TMEM91, HBQ1, CETP, FERMT3, VSIG2, TMEM140, NT5M, MINDY1,
PKHD1L1, SMOX, FRMD3, LY6G6E, GMPR, CD226, NCOA4, ARHGAP6, MFSD2B, TUBA8, WHAMMP3, PTPN18, CNST, TNFSF4, GP5, MLH3, PLA2G12A, RRM2P3, RAB37, RP11-142C4.4, SCFD2, TLR5, MIR1199, PSTPIP2, CPNE5,
TRAPPC1, H3C10, HSD17B3, SNAP23, PDE6H, ESAM, ANKRD55, RP3-370M22.8, GNG11, MCUR1, LEPROT, GCSAML, METTL21EP, HEMGN, SLC40A1, PIP4P2, EFHC2, LAMTOR1, HACD4, KLF1, CBFA2T3, ICAM2, AGBL5, TRPC2, MORC1,
INKA1, TRIM58, LSMEM1, SVIP, MED12L, TUBA4A, CCDC175, SPDYC, CTSA, THEM5, STMP1, PRUNE1, TRBV7-4, AP000705.8, CTD-3214H19.16, RGS6, CA2, CARD19, UBXN11, PIP4K2A, RABGAP1L, RP11-632K20.7, EMC3, SH3BGRL, SLC39A3,
ASS1P1, ABO, SH3BGRL3, RP11-1113L8.6, LIPC, LANCL3, ST8SIA6, PDZK1IP1, TPST2, YIF1B, PEAR1, CTDSPL, EPOR, TAGLN2, LPAR5, EHD3, GPR55, TRAPPC3L, SKAP2, FLI1, SH3TC2, C12orf76, ABCC4, CCND3, ARPC1B,
RP11-544M22.13, NDUFAF3, H1-6, DDX11L8, LY6G6D, TSPAN32, PADI4, NMNAT3, GATA2, TANGO2, F13A1, TRIM10, UBE2F, BMP6, OSBP2, STON2, RHAG, POC1B, SMPD4P1, GASK1A, TP53TG3D, ILK, DDX11L5, DAMA-236L13.19, CCT6A3P,
KEL, CYTL1, MINPP1, GRB14, CAPN11, ANK1, TALDO1, PCGF5, RAB4A, BTK, GUCY1B1, COMMD7, PGRMC1, TBXA2R, STOM, EFCAB13, PCYT1B, TM6SF1, ANGPT1, GIPC3, FAM30B, ARHGDIB, RP11-203M5.6, EIF2AK1, UROD,
SLC10A3, ORAI1, PXT1, RP11-420K14.2, PLEKHA8P1, SMIM3, CHRNA2, MFSD1, TREML3P, TMSB4Y, RHD, AC006116.22, SERPINB1, BBLN, AHSP, AP003068.18, GPX1, MTPN, YPEL5, TMEM50A, SEC14L5, LEPR, OR2W3, GLRA4, SMIM1,
LDLRAP1, HEXIM2, MFNG, F2RL3, ARHGAP18, STXBP2, PRSS50, CA13, GAS2L1, LRRC32, H2BC21, PDCD10, FAM30C, DNM3, UBL4A, CTD-3092A11.3, PLAAT1, AC093616.4, BIN2, RAB8A, SLC24A3, PARVB, ANKDD1B, FAM117A, TCTA

Transcription factor: GFI1B (growth factor independent 1B transcriptional repressor)
